regulation of smooth muscle cell migration
Canis lupus familiaris, Gene Ontology annotations

Any process that modulates the frequency, rate or extent of smooth muscle cell migration.

Identifier: GO:0014910
Parent terms: is a regulation of cell migration
Regulates: regulates smooth muscle cell migration
Child terms with annotated genes: positive regulation of smooth muscle cell migration (9); negative regulation of smooth muscle cell migration (5); regulation of smooth muscle cell chemotaxis (1); regulation of vascular associated smooth muscle cell migration (6)
Aspect: biological process
Evidence codes: IEA electronic annotation

Genes annotated directly (1):
- SORL1 (sortilin related receptor 1): involved in, IEA

Further genes annotated to more specific terms (13):
- ADAMTS1 (ADAM metallopeptidase with thrombospondin type 1 motif 1)
- AIF1 (allograft inflammatory factor 1)
- BMPR1A (bone morphogenetic protein receptor type 1A)
- DOCK4 (dedicator of cytokinesis 4)
- DOCK5 (dedicator of cytokinesis 5)
- DOCK7 (dedicator of cytokinesis 7)
- IGFBP3 (insulin like growth factor binding protein 3)
- MYOCD (myocardin)
- NR4A3 (nuclear receptor subfamily 4 group A member 3)
- PDGFB (platelet derived growth factor subunit B)
- PDGFRB (platelet derived growth factor receptor beta)
- SERPINE1 (serpin family E member 1)
- VTN (vitronectin)
